LINC01628
Homo sapiens, Enrichr library lncHUB lncRNA Co-Expression

Set type: genes whose expression correlates most with the named gene across public RNA-seq samples
Resource: https://amp.pharm.mssm.edu/lnchub/

Genes (100):
BOD1L2, CCDC70, PPP1R12B, GK2, SPPL2C, TEX38, PRM3, IRGC, DES, OSTN, PGM5, H1-7, CHRM2, ACTL7B, KIF2B, PRL, ACSBG2, IQCF3, SPATA3, C16orf82, PRM2, PRKACG, P3R3URF, TIPE3, C16orf78,
FBXL22, SPATA19, FAM24A, SCP2D1, TSSK1B, POPDC2, ADAM30, IQCF2, ZPBP, SERTM2, OR4L1, MRGPRF, OR1B1, FABP4, PRR30, BPIFA3, DCX, ACTRT2, CATSPER3, ITGB1BP2, OOSP2, UNC5D, CNN1, ANKRD7, PGK2,
SUN5, MYOCD, BAG2, MYH11, RAB23, CMTM2, PLN, TCF23, CCDC42, CYLC2, SPEM2, GTF2A1L, CHRDL2, CIMIP4, LMOD1, MAP3K20, DEFB107A, ASB2, JPH2, CAPZA3, SEPTIN12, MYL9, ACTL9, SPEM1, PHF7,
CETN1, ODF1, TEX51, TEX44, C10orf62, PRM1, GARIN3, LELP1, PPP3R2, HMGB4, ACTL7A, OR6P1, SPMIP2, SSMEM1, RSPO3, ZNRF4, UBQLN3, ACTG2, TPD52L3, PLCZ1, TNP2, POM121L12, PDZRN3, PDHA2, PCSK7
